Transcription factor: Tcf3 (transcription factor 3)
Organism: Mus musculus
Source: TFLink, small- and large-scale evidence (part 4 of 5)

Targets, continued:
Clcf1, Lefty2, Tmcc1, Abcg1, Tmed10, Nxt2, Tax1bp1, Slc25a20, Pogk, Stxbp4, Igkv8-21, Mybbp1a, Pyroxd1, Uchl4, Selenoo, Cap2, Ajap1, Ankhd1, Tprkb, Btd, C2cd2l, Camsap1, Tgfb2, Enthd1, Rd3,
Adamts14, Mtfp1, Acot2, Abca4, Rer1, Serpind1, Zfp454, Pitx1, Mbip, Desi1, Capn9, Snrnp40, Wbp2, Fads3, Apcdd1, Grid2ip, Sfrp2, Zfp1, Mplkip, Lamtor1, Cog7, Ggt1, Abhd17a, Tcte2, Prrg1,
Klhl25, Trim11, Ndufa9, Cwf19l1, Gstt1, Gapdh, Macf1, Trmt10a, Abl2, Cys1, Atp2a3, Cct8, Etaa1, Igfn1, Rin1, Cand2, P2ry12, Arhgap22, Cym, Lpar5, Acot11, Whamm, Taf3, Sel1l2, Rmc1,
Fbxo34, Slc7a4, Zfp809, Morf4l1, Sypl1, Zfp963, Sp3, Fbh1, Higd1c, Rabl2, Ncald, Tlr6, Slc4a2, Nkx1-1, Esr1, Agps, Garin5a, 4930535I16Rik, Cstad, Relch, Sde2, Notch3, Fbxl20, Grap, Gipr,
Wnt2, Rnf145, Fndc8, Ip6k2, Dnal1, Krt18, Cars1, Xrn2, Ttc3, Smarcal1, Tmem196, Qdpr, Dgcr2, Arhgef12, Kcnd2, Nom1, Disp2, Dis3l2, Ints14, Adam11, Rgs16, Dnttip2, Fbxo5, Tmem242, Gfi1b,
Slc38a2, Tmem151a, Ppip5k1, Atp5mk, Gins2, Zgpat, Sppl3, Lipt2, Rufy3, Cdin1, Tnr, Lrtm2, Ttpal, Fut8, Nipal4, Zfp423, Wdr90, Mtmr14, Ssx2ip, Cacna2d2, Gm28434, Tmx3, Kif13b, P2rx5, Tmem94,
Abhd14a, Cops4, Mms19, Akap7, Supt4a, Cebpzos, Phlpp2, Kcng4, Or8g54, Atp6ap2, Zfp513, Ing5, Plxnb2, Sp5, Duox2, Tm4sf1, Ube2n, Rps6kb1, Iars1, Asb3, Zc3h7b, C730034F03Rik, Acer2, Wdhd1, Clic5,
Fgf17, Map7d2, Nsun5, Mrps16, Zfp975, Spo11, Clcnka, Slc1a4, Tbck, Esr2, Tex14, Lysmd4, E2f7, Yes1, Gm20431, Cdhr4, Pde3b, Cdh22, Slf2, Insyn2a, Nfasc, Psme3ip1, Chst5, Trim39, Anapc16,
Supt6, Cimap1c, Fcgbp, Tti2, Cdc26, Gabra2, Atxn3, Eaf1, Tgoln1, Zbtb12, Tmem154, Xkr8, Ago1, Wdr72, Ifitm7, Vps26a, Ltk, Septin14, Ube2l6, Rasl11a, Trio, Rasgef1c, Dcaf17, 2510039O18Rik, 4931429L15Rik,
Zfp503, Ttc9c, Ankrd34c, Trim2, Wdr27, Mbnl1, Defb6, Tmie, Sec23a, Epha7, Kcnh8, Tpm3, Ribc1, Tm2d2, Ptprs, Gstm3, Zfp362, Csnk2a1, Tnfrsf19, Ppwd1, Anapc11, Dkk2, Cacng5, Zfp706, Gtf2ird1,
Wfikkn1, Rfx5, Cdk6, Rgs3, Mapre3, Tacc1, Usp5, Prelid2, Cep70, Cntln, Rbks, Cdkn2c, Dld, Vps33b, Jam2, Frmd6, Nmb, Msl3, Cthrc1, Ttc29, Mboat1, Lurap1, Ndufaf2, Cd164, Prdm14,
Zbbx, Nr2c2, Zfp457, Efnb2, Osbp, Ppif, H2-T27, Cnpy2, Siah1b, Tmem120a, Hsd17b4, Tff1, Ccnyl1, Plekha3, Snap47, Smpd5, Pebp1, Fnip1, Actr8, Clcc1, Gpr68, Dixdc1, Psmb2, Cpt1c, 1700128F08Rik,
Akt1, Tmtc3, Med6, Ifrd1, Tmem219, Duoxa1, Brpf1, Sp9, Slc35d3, Zeb2, Jrk, Fbxw5, Syt16, Sash1, Mdk, Egln1, Myl6b, Med27, Slc39a4, Cyren, Gramd2b, Krtap5-20, Dysf, Gstm7, Foxo3,
Ska1, Pde6b, Ccdc28b, Rexo4, Lca5l, Fig4, Slbp, Wdr81, Cep162, Plp2, Tdrd3, Iapp, Itfg1, Nop16, Dppa4, Ramac, Tesk2, Slc5a11, Neu2, Xkr5, Gm28036, Sco2, Kif15, Smim22, Kmt2e,
Yap1, Rab17, Mecr, Armc6, Nat14, Arc, Prss1, Ube2g1, Ankrd28, Orai1, Nup133, Sfr1, Icam5, Stx8, Rbm7, Elane, Tsc22d3, Ewsr1, Srcin1, Clasp1, Pkdrej, Cspg5, Il25, Zfp629, Aven,
Mapk7, Ttc23, Timm13, Btg1, Tsga10, Gpr19, Oprm1, Nckap1l, Zkscan3, Ndrg1, Cd55, Lancl2, Jup, Llph, Ccdc175, Med8, 1700010I14Rik, Fndc4, Tmem163, Ptpn5, Zfp316, Arfip1, Ccnd3, Jph3, Kcnab1,
Gbf1, Prps1, Rfx3, Zfp91, Borcs8, Pgap1, Hsp90ab1, Dok4, Tmem33, Ncoa5, Oxct2b, Zfp583, Nudt17, Rhbdl1, Srsf1, B4galt4, Kcnj12, Ahrr, Baz1b, Cep57, Btbd8, Zranb3, Epn2, Pcbp1, Ccdc22,
Svopl, Galns, H2-T22, Gorasp2, Filip1l, Esco2, Ttc27, Gimap5, Camk2n2, Creld2, Sel1l3, Snrnp27, Sh2d1b2, Tra2b, Sirt4, Fam222a, Cep89, Aldh1l2, Isoc2b, Ncstn, Ankra2, Siah2, Capn10, Swsap1, Zhx2,
Seh1l, Aurkb, Trmt5, Ttk, Rwdd2a, Suz12, Lrrc18, Efr3b, Klhl13, Inafm2, Pam, Rbm18, Vit, Ccdc102a, Metap2, Ubfd1, Dlg2, St6galnac5, A530084C06Rik, Hebp2, Zzef1, Capn1, Slc25a3, Lgi1, AU041133,
Poldip3, Entrep3, Oat, Taf10, Mael, Lamp5, Man2a1, Dph6, Cdh3, Pced1a, Plekhm2, Magi1, Tgfbr2, Slirp, Parp11, Pdk1, Pcsk4, D330020A13Rik, Gm3336, Trp53bp2, Nupr2, Wipf2, Hnrnpk, Prkd2, Pelp1,
Gm10549, Ldah, Gabrg1, Gpatch1, Pcsk2, Eif5a, Incenp, Gadd45gip1, Slc25a31, Gck, Eif3f, Jak3, Otop2, Stambpl1, Zfp787, Clba1, Ptges2, Rag2, Pcnp, Dyrk3, Zfp788, Naprt, Polr2f, Golph3, Igsf10,
Synpo2l, Nek8, Niban1, Adam9, Rab11fip3, Faah, Gpr155, Klk1, Mnt, Arfip2, Hsp90aa1, F13a1, Elovl5, P3h4, Jarid2, Nadsyn1, Pacc1, Plxnb1, Rrad, Slc30a9, Zfp69, Gpatch3, Mfng, Fahd1, Topaz1,
Dmpk, Mindy3, Abcc6, Gmeb2, 1700018B08Rik, Gm5134, Rab5a, Mcts1, Nexn, Vstm2a, Cpeb4, Rdh11, Ankrd44, Cpne3, Lonrf3, Spryd3, Dtx1, Map3k7cl, Npdc1, Tmem9, Ube4b, Ccl6, Bcl2l15, Got1, Atp6v0e,
Pheta2, Gfer, Zfp566, Tmem74, Poli, Tex12, Nfkbia, Srd5a3, Cmas, Ankdd1b, Or8g19, Mapk8ip3, Evpl, D630044L22Rik, Lrrc37a, Krr1, Astn2, Itpr2, Kcnab2, Elob, Fgf14, Rcbtb2, Keap1, Trnp1, Ccdc71,
Cox4i1, Dnajc6, Mcam, Cpe, Gpn1, Pptc7, Stk11, Atp9a, Popdc3, Cops9, Ppcs, Cfap410, Isoc1, Dcdc2c, Srcap, Rmp64, Epcam, Ykt6, Etv5, Csnk1g2, Mks1, Stk32c, Atosa, Lxn, Zfp119a,
Tmem230, Slc33a2, B430305J03Rik, Tyw1, Sptlc2, Ntn5, Mecp2, Lsm5, Unc13d, Tmem247, Vps29, Sprr2k, Tfam, Mc5r, Cysrt1, Bcap31, Fgf5, Gng10, Snorc, Timeless, Ppp2r2c, Vegfc, Rtf1, Lrrc8e, Ipp,
Zfp623, Gper1, Sec61b, Mims2, Cox6a1, Il15ra, Fndc11, Isl2, Sgtb, Zfp277, Mcee, Cacng3, Sntb1, Ica1l, Smc5, Uba7, Mphosph10, Arhgef15, Arid4a, Mycbp2, Gemin5, Fimp1, Thbd, Invs, Cep295nl,
Mboat2, Cdon, Ankrd66, Slc13a3, Fam234b, Gtf2e2, Unc79, Dctpp1, Nsun3, Ckb, Kazn, Acap1, Egfl6, Numb, Hs3st2, Rap1gds1, Crtac1, Ms4a6b, Fras1, Or6d14, Fbln5, Ms4a7, Eefsec, Cry2, Il1r2,
Rnd3, Racgap1, Agtr1b, 2310009B15Rik, Cdcp2, Nck1, Xxylt1, Gm20479, Tubgcp2, Slc16a6, Tcra, Pigc, Tada2a, 4921513I03Rik, Zfp101, Pigk, Pmm1, Tmem41b, Pou3f4, Magt1, Akap10, Syt14, Sox6, Dpy19l3, Igfbp1,
Psmb4, Smim14, Six5, Abi1, Cep20, Cpne8, Cd3d, Gm973, Ypel2, Lrwd1, Lmo7, Gm14548, Slitrk3, Ddx60, Phxr2, Klhl12, Degs1, Retreg1, Zfp58, Imp4, Ddhd2, Hyls1, Sack1e, Trappc6b, Dpy19l4,
Wdfy4, Thoc2, Gm10964, Clcn3, Jak1, Snx12, Slc35f4, Timm17b, Nt5dc3, Tor4a, Cwc27, Thoc6, Rnasel, Rbm44, Wdr76, Slc12a7, Pdlim3, Fam89b, Gcsh, Atp11b, Marchf8, Tspan18, Coq10b, Adam19, Nrbp1,
Fam217b, Hectd4, Hcls1, Krtap22-2, Pex3, Tnfrsf8, Dsp, A230052G05Rik, Prima1, Aak1, Sult6b1, Ptprm, Arf3, Ankrd13a, Fer, Septin1, Ckap5, Ucp2, Krcc1, Eef2, Dhx36, Hs1bp3, Ndufa5, Tnfaip2, Igk,
Mybpc1, Zfp597, Zer1, Pabpc4l, Dbp, Ehf, Tmem198b, Tnfrsf11b, Oprk1, Zfp593, Chrna1, Il2rb, Dxo, Rpgrip1, Camk1d, Gas2l1, Mcm10, Jsrp1, Trp53i11, Chmp7, Wnt10a, Paics, Hip1r, Tmem131l, Phyhip,
Sh2b1, Tubgcp5, Prxl2a, Utp14b, Lamtor5, 2010109A12Rik, Alpk1, Ubr2, Ilkap, Trmt13, B4galt1, Gatd3a, Baz1a, Efemp1, Ksr1, Dll4, Wwox, Ldaf1, H1f0, Rasa2, Tspyl2, Gaa, Zfp825, Cpsf6, Mrpl27,
Rbm17, Tmem102, Ndc80, Nvl, Stoml2, Rnf214, Pcna, Rpl22l1, Slc25a22, BC034090, Atp11a, Hps3, Cep83, Fgd2, Slc9a4, Igkv6-32, Pea15a, Cxcl11, Pex1, Vps54, Lnx2, Muc6, Zyx, Spryd4, Zdhhc2,
Ccl27a, Brme1, Pals1, Polr2b, Rpp40, Ube2f, Rnf146, Foxr2, Plppr2, Cic, Bloc1s1, Igkv3-2, Ethe1, Dclk3, Apold1, Ctdspl, Cntrob, Rpl7l1, Dynap, Psd2, Lrrc1, Eapp, Ppargc1b, Milr1, Frat1,
Grap2, Pstk, Nuggc, Zbtb45, Slc25a25, Msi2, Phf5a, Erc1, Kdelr1, Mbd6, Stradb, Eif1ax, Stox1, Nav3, Mok, Aph1b, P2rx2, Slc61a1, Lrrn4cl, Ereg, Prim2, Gan, Prkar1b, Cptp, Oas1h,
Trbv12-2, Rbm24, B430218F22Rik, Nfatc2ip, Septin6, Dppa5a, Mcm6, Cpeb2, Angptl4, Trim52, Rela, Thumpd2, Rgp1, Dtd1, Lama3, Pomp, Adgrg1, Slc6a16, Yeats2, Apeh, H60b, Nek4, Abca8b, Arih1, Tars1,
Cdca2, Jkamp, Akna, Pcdhga4, Frmd4b, Hdlbp, Slc6a6, Rdh14, Syncrip, Aup1, Ppm1m, Enah, Eda2r, Trappc6a, Rbm48, Pou4f1, Rnf5, Aipl1, Blcap, Cops8, Mtg2, Inpp5a, Chmp1b2, Grsf1, Ptcd1,
Tesc, Rab21, Sfrp1, Gpr62, Col8a1, Commd6, Selp, Syne3, Fzd4, Usp9x, Prdm16, Mtg1, Slc43a3, Oscar, Cers1, Crhr2, Enkd1, Ccnd2, Rnpepl1, Smg6, Pym1, Gprin1, 4930524J08Rik, Minpp1, Otud7b,
Cntnap2, Mctp1, Flii, Ccdc50, Ubtd2, Hunk, Cyth4, Gria2, Espl1, Slc29a1, Hmgcr, Plcxd3, Or8u8, Krt13, Or2t43, Ighv1-69, Plxnd1, Hddc2, Zfp696, Iqch, Tmem120b, Cxcr1, Ccdc163, Slc7a1, Pafah2,
Niban3, Mvb12a, Natd1, Rpl39l, Shld1, Chst14, Grk6, Sertad1, Ndufa1, Fbxl8, Kcnmb3, Ado, Eftud2, Bcl2l2, Tomm20l, Muc1, Anapc10, Dzip1l, Adamtsl5, Eif3m, Eef2kmt, Zfp335, Pola1, Atp9b, Dnajc27,
Ndufv3, Kcnip4, Dnaaf4, Adam18, Trim3, Cacna1b, Crtam, Rbck1, Armcx3, Ubald2, Shisa6, Rgs4, Stx7, Jpt2, Slc4a3, Rtn1, Mad2l1bp, Ube3c, Lman2, Cbx1, Fndc5, Cpt2, Adcy6, BC025920, Ptger2,
Mall, Sh3bgrl2, Clip1, Slc38a9, Col14a1, Kank4, Kcnip2, Ccs, Ctu2, Ccdc92, Zdhhc7, Ppp2r5a, Amer2, Dcc, Unc5b, Abhd11, Zc2hc1a, Sec61g, Aebp1, Cfap251, Dzank1, Zfp202, Ap5s1, Nacad, Pipox,
Ggn, Lingo3, Rad52, Parp2, Atp5mc2, Tsn, Rp2, Cyb5d2, Ptprk, Gli1, Cdc34, Fgfbp3, Parp8, Spi1, Faap20, Ncs1, Myo1g, Rad18, Cybrd1, Fabp5, Ccdc92b, Spart, Synj1, Telo2, Mtmr3,
Vwf, Ppp1r14d, Hsd3b7, Rnf138, Prpf39, Sptan1, Thnsl1, Prr16, Meis2, Lyrm1, Cep131, Cfap299, Zbtb43, Pop4, Pex6, Ralgds, 4930447C04Rik, Krt81, Zfp820, 4930553M12Rik, Batf2, Mnat1, Cd33, Tom1l2, Gys1,
Zfp398, Slc5a5, Ihh, Gpr179, Cacng8, Tmem59l, Chrng, Kdm8, Cldn9, Prnp, Xpot, Dmrt1, Ddx50, Kctd8, Sem1, Trpc3, Ptprz1, Rfx7, Cxcl16, Amd1, Zhx3, Ppfia1, Psmd7, Krtap19-5, Fezf2,
Matr3, Klf4, Nfxl1, Wdr45b, Rasl2-9, Cbx4, Pak6, Asap1, Nbr1, Pfkfb2, Sppl2a, Tbl3, Clcn7, Synj2bp, Ccdc126, Zic3, Igsf1, Clec16a, Sgsm3, Izumo1, Rbbp6, Ccrl2, Septin11, Zfp213, Gsto2,
Bltp1, Adgra1, Lpcat4, Ap4s1, Mob3a, Tubb2b, Dynlt1, Hexb, Acot12, Cox5b, Lrriq3, Gtf2e1, Ldlrad3, Gbp7, Lipc, Smagp, Ntn3, Kcnb2, Gm4707, Emsy, Jmy, Ly6e, Trac, Cd24a, Per1,
Lypla1, Slc25a11, Mfsd2b, Kit, Tpx2, Hook2, Gatm, Dhrs4, Nr1h2, Pdgfrb, Sf3a2, Nop58, Ano3, Dcun1d2, Ebf1, Tfpi, Ice2, Fcrl2, Myl3, Lin28b, Pwwp3b, Gna13, Mta1, Prss16, Ypel4,
Trim25, Tfip11, Gpr88, Ergic1, Sox14, Smim11, Akp3, Trim40, Skp2, St6gal1, Elmo3, Zfp273, Gnb1l, Lrrc27, Ccpg1, U2af1l4, Hoxa5, Dab2ip, Pinlyp, Tbx3, Cluh, Borcs6, Pcdhgc4, Wee1, Tpcn1,
Tmem175, Gen1, Pld4, Cs, D2hgdh, Krt72, Slx4, Tmt1a, Wbp1l, Aldh3a2, Dmrt2, Atp11c, Chd9, Sez6l, Fer1l5, Lamb3, Zfp24, Gab3, Lrfn1, Afmid, Upf3b, Rpgr, Btbd6, Vps9d1, Sack1h,
Stk39, Tmem14a, Dynlt5, Nfkbie, Pabir2, Rfwd3, Klhl32, A630076J17Rik, Tnfrsf13c, Kpna3, Tlx3, Ranbp1, Srsf7, Uggt1, Matn4, Rlim, Zdhhc15, Spp1, Fbxo28, Cimap2, Cox7a2l, Fscn1, Sgpp2, Zfp639, Lrrcc1,
Amz1, Tmem25, Adamts20, Sh2d3c, Itpka, Xylb, Zfp827, Akap5, Fzd2, Mlxipl, Foxp1, Dennd6a, Ric3, Serpini1, Pnpla3, Gja4, Nyap2, Fah, Traj25, Scn5a, Htr7, Arpc2, Setdb2, Or9a7, Ier3ip1,
Eef1d, Apoo, Sp6, Zfp12, Hoxb4, Cx3cl1, Stau2, Gabrq, Lypd1, Dip2a, Sntg1, Dnmbp, Krtap17-1, Phldb1, Ttc32, Moxd1, Kdm2b, Zfand4, Rnf149, Lrrc4, Ttyh2, Csnk1d, Prss43, Erbb4, Peli1,
Hormad2, Celf2, Dicer1, Ccdc59, Rbl1, Phtf2, Prex1, Fkbp1a, Fsd1l, Csf3r, Rnf227, Mrpl44, Atrnl1, Usp36, Aatk, Gmds, Cybb, Kif20a, Plagl2, Mideas, Naa25, Tbc1d2b, Ccdc13, Noc4l, Chchd4,
Numbl, Nbn, Prss56, Mcm2, Gle1, Igfbp4, Ttc9, Nop14, Rpl13, Aff1, Spry2, Yod1, Zfp61, Lnx1, Hsp90b1, Adra2b, Samd8, Armc8, Dennd4a, Sowahc, Calm1, Pcsk6, Mlycd, Piwil4, Avpi1,
Cmtm1, Adora2b, Stum, Gata3, Crls1, Syf2, Tmem208, Tusc1, Cplx3, Ndst4, Flywch2, Cox20, Atg16l1, Slc46a1, Fancb, Wdr1, Pate2, Kmt5c, Lyzl4, Abcc10, Efhc1, Zpbp2, Trmt1, Nipbl, Slc16a3,
Uqcc2, Prkcq, Medag, Kcnk5, Cgn, Chaf1a, Mapk3, Dgkz, Zfp1004, Ap4b1, Gpx4, Gm20518, Smyd3, Foxp4, Ube2e2, Igkv6-14, Kcnip1, Efr3a, Uba5, Etv2, Pou2f2, Mrpl18, Sbno2, Ciao2b, Gm20683,
Oas1b, Prkacb, Tcf3, Lcp1, Ints9, Cdkal1, Hibadh, Art4, Znfx1, Clp1, Gstp3, Casp4, Emc7, Brcc3, Znrf2, P3h1, Hps1, Cdcp1, Hpcal4, Sorcs3, Pcdh19, Arrdc3, Gpr139, Appbp2, B3galt1,
Cfap52, Plaa, Mtrf1l, Cmpk1, Aig1, Rack1, Cntn2, Ube2t, Nppa, Adipoq, Epas1, Myl9, Galnt11, Sugp2, 1810049J17Rik, Plcb4, Brat1, Map3k14, Ints5, Recql, Trim71, Repin1, Atp5mc3, Slc30a10, Ift74,
Ppid, Nmral1, Nrp2, Catsperd, Mdn1, Bola3, Rnh1, Flot2, Spata32, Mrgprh, Nptxr, Cldn6, Abhd14b, Ift57, Them5, Dnai4, Lyrm7, Fkrp, Syt10, Cplane1, Napepld, Npm1, Zfp111, Mpp7, Zfp523,
Erfe, Sec11c, Arfgef2, Grin1, L2hgdh, Stx3, Cryzl2, Gca, Sdc4, Zfp995, Plch1, Tnip3, Alkbh4, Mogat1, Cd80, Arhgef9, Cltc, Dnase1l3, Mndal, Mark3, Pdf, Reck, Foxred2, Tnfrsf10b, Cct7,
Cd300e, Il27, Slc9a6, Zc3h15, Mxra7, Traf2, Gm8237, Syp, Rexo5, Cldn20, Ppp4r3a, Zfp397, Or4a47, Traj50, Tmem35b, Fos, Mapre2, Gpx3, Six3, Xpo1, Cables1, Akirin2, Zc3h12c, Ptprt, Ndufs5,
Star, Sh2b3, Rpl18, Cdc42ep1, Map3k8, Rfx4, Fbxo33, Igll1, Chtf18, Rnf38, Irgm2, Cnot1, Efna2, Adgrg6, Srgap3, Egln3, Cyp4v3, Ggps1, Rasal2, Cdc20b, Nr5a2, Wrn, Cenpw, Proser3, Eea1,
Tax1bp3, Cimip5, Fgl2, Taf1, Carm1, Kansl3, Nrtn, Lamp1, Vmn2r26, Tbc1d25, Phospho1, Stard7, Tnfrsf12a, Supt7l, Eef1akmt4, Foxq1, Nap1l4, Gramd1c, Cacna1g, Samtor, Vwc2l, Actr1b, Zfp365, Arrdc1, Uqcrh,
Fubp1, Etv4, Fam133b, Card9, Stard3, Ap3b2, Nmrk2, Gm3604, Slc7a9, Commd4, Fgd1, Dnai1, Tvp23b, Ltbr, Zbtb46, Tmem144, Leprot, Stim2, Bcl9l, Asb8, Nek11, Sinhcaf, Tmem40, Ankrd55, Igkv4-74,
Abi2, Hes7, Tbccd1, Ufsp2, Th, Fcer1g, Prss57, Prpf18, Polr2g, Clxn, Mif, Scamp5, Cdc42bpg, Ttc39a, Galnt16, Spns2, Zfp998, Ndufb2, Usp16, Pcbd1, Bcor, Aldh1l1, Bnip1, Rrm1, Penk,
Kin, Pdcd2l, Heatr1, Ttll10, Sidt1, Id1, Cpap, Pabpc1, Rad23a, Arl15, Gm11733, Rc3h2, Klrb1c, Ncan, Fgf20, Ctnnd1, Brd1, Sphk1, Inpp4b, Mcc, Rabep1, R3hdm1, Gpha2, Tgfb1, Zdhhc18,
Katnip, Rhof, Hspa2, Trnau1ap, Tuba1c, Tyw3, Ebag9, Thrap3, Fads6, Zdhhc6, Acbd6, Tmprss2, Det1, Morn5, Dhps, Prdm15, Smarcd1, Tnfsf9, Kansl1, Hars1, Idh1, Ptrh1, Zbp1, Pcsk9, Lysmd2,
Rassf10, Fiz1, Eno1, Llgl1, Armc1, Zscan20, Ern1, Dnajc30, Slc23a4, Msrb2, Ccdc60, Bivm, Acadvl, Slc6a4, Hddc3, Hmmr, Ghdc, Was, Nucks1, Rab25, Tsc1, Abtb1, Usp29, Mta2, Lasp1,
Spry4, Pcdhga2, U2surp, Lims2, Zfp60, Cep295, Chrdl1, Wdr53, Cyb5rl, Washc5, Ncbp1, Serp2, Klhl17, Adora1, Lin37, Adgre4, Cpped1, Ugt1a6b, Evc2, Psma2, Srsf9, Brd2, Ttbk2, Calcr, Gpx1,
Spib, Cstf3, Klrd1, Ebf2, Zhx1, BC053393, Myo1d, Ercc3, Tmed4, Mrpl17, Map3k20, Galnt2, Akr1e1, Ssu72, Ccdc150, Mrpl51, Fundc1, Ccar2, Grin2a, Ccdc63, Pcdhga1, Carhsp1, Arhgef19, Fam114a2, Ssbp4,
Lztfl1, Fanca, Msrb1, Tmem267, Amfr, Disp3, Adgrl1, Stag3, Lrrc3b, Cacng7, A930002H24Rik, Tasor, Gm26938, Zbed6, Tomm22, Zkscan7, G3bp2, Bdh1, Furin, Spmip2, Neil2, Pcgf2, Pdp1, Ccdc34, Dpagt1,
Nme6, Ddb1, 4930469K13Rik, Gata3os, Dppa3, Trpv6, Mylk, Shank2, Zmat5, Ccdc159, Gpat4, Cep68, Tppp, Ppl, Creb3l3, Palld, Glt28d2, Lgals1, Elk1, Adad2, Bcl2l13, Ankrd54, Synpo2, Fbln2, Vdr,
Rps14, Spmip1, Dusp2, Aco2, Mfsd6l, Cxxc4, Ube2e1, Nkx2-3, Irf6, Itsn1, Gabrb1, Pggt1b, Kl, Frem2, Nsl1, Kdm5c, Elp1, Fam120b, Rab28, Zdhhc4, Pigo, Mitf, Zfp568, Ptpn4, Fyb2,
Prkar1a, Klhl5, Mrpl53, Hnrnpu, Mthfd2l, Rp9, Rptor, Atg9a, Lrrc4b, Edem2, Actg1, Aunip, Slc27a4, Npr2, Rps6kc1, Nlrp14, Zfr, Irag1, Ntmt1, Syn1, Zfp511, Wdr44, Rpl34, Tspan3, Arsb,
Fam13c, Wdr33, Dusp9, Ggt5, Zfp595, Rilpl2, Ddi2, Syn3, Asb1, Spin1, Tshr, Ctnnbl1, Tjp3, Ifi207, Zpr1, Gramd1a, Rpia, Aim2, Nmur2, Stk3, Yipf1, Pth2, Notch1, Plagl1, Sap25,
Gm28557, Cyp2w1, Panx2, Prkce, Slc22a7, Zkscan8, Auts2, Gm42957, Acot7, Cobl, Ankrd46, Xaf1, Zmiz1, Smad3, Tmx2, Dhx58, Lrrc30, Crygf, Atmin, Osr1, Axin1, Il2ra, Bet1l, Nphs1, Prmt3,
Aarsd1, Atp6v1c2, Adamts15, Arhgdib, Cracdl, Rin2, Zfp334, Abhd18, Asap2, Tmem135, Ssbp3, Mrps18a, Rpl3, Gm5431, Lmo1, Prokr2, Spmip8, Ahcyl2, Kcnab3, Abracl, Ero1a, Safb2, Zfp329, Tmem150a, Man2a2,
Nme5, Neu1, Dnaaf19, Eaf2, Rbm25, Gata1, Wdr75, Rpl27, Nup107, Psmd6, Tmem92, Zdhhc21, Wfdc1, Snrnp200, Rps27l, Snupn, Cep43, 4930595D18Rik, Or10ak9, Emc1, Glis3, Nudt13, Vti1b, Dennd2c, Ptprf,
Rab39b, Kdm7a, Kcnt1, Trbv1, Irx1, Lrrc59, Ctsz, Slamf6, Tmem39b, Ctf2, Rimklb, Ggt7, Fbxw8, Map6, Ptp4a1, Ptov1, Rpp14, Tas1r1, Cnn3, Dand5, Gm26920, Rab11fip2, Pomgnt1, Gm14418, Abcf2,
Klf13, Nrap, Stx2, Tff3, Crb3, Hist1h2ap, Hpn, Homez, Prdm2, Stkld1, Zfp974, Dbn1, Apobec1, Pitpnb, Abcb7, Apba1, Ido1, Dync2i1, Klhdc1, Tyw5, Entpd7, Gpr39, Cftr, Tmub1, Psmd9,
Arnt, Lum, Pla2g4b, Itga5, Gm17535, Iqcf5, Zglp1, Chrne, Cyth2, Ttl, Hoxb1, Rftn1, Zdhhc5, Copz2, Ppib, Arf4, Srd5a1, Ppp1r2, Papolg, Csde1, Grhl3, H1f3, Bnc2, Zfp641, Plpp2,
Zc3h10, Zscan21, Lpo, Khdc1b, Cfap69, Smco4, Gpaa1, Klhdc8b, Atp2b4, Lamc3, Fgd3, Lyve1, Atp10a, Las1l, Praf2, Ppp1r9a, Rnf24, Dpysl2, Slc34a2, Faap24, Znhit6, Klf9, Ankrd13c, Dhrs7, Galnt4,
Ca13, Abcb6, Cd2, Ccdc88b, Tab1, Pef1, Noct, Slco1a6, Tgfa, Kcna6, Grik5, Arrdc5, Nubpl, Ankrd33b, Cmya5, Nkrf, Spdl1, Il1r1, Zik1, Ifitm1, Slc18a1, Gal3st4, Ip6k3, Mob1a, Bphl,
Snx8, Adm, Fbxl15, Ccdc186, Pagr1a, Pusl1, Bak1, Pcdh7, Zfpm2, Nipsnap2, Zc3h13, Zeb1, Icam4, Jaml, Accsl, Zfp777, Nostrin, Kdm3a, Adprm, Vcp, Tmem170, Ap2a1, Auh, Bcl11b, Pclo,
Elovl6, Selenof, Ccdc47, Trav12-1, Ptges3l, Hyou1, Jak2, Lypd10, Psmc2, Rab37, Akr1b8, Armc9, Rab6a, Trappc2l, Rims1, Smg8, Tardbp, Gls, Banf2, Arhgef40, Gm37240, Blk, Cep170b, Sardh, Itih5,
Ankle2, Prss33, Slc25a47, Selenoh, Garre1, Rac1, Prdx1, Klf2, Nefm, Appl1, Prtn3, Khdc1a, Ctrc, Irf1, Col18a1, Zscan22, Ubash3b, Prkaa1, Rps6ka5, Unc13c, Mosmo, Alkbh3, Lgr6, Cyld, Golga4,
Il11ra1, Wasf1, Alg2, Zbtb11, C3ar1, Fgf22, Foxr1, Arhgap26, Capza1, Pde6d, Thap3, Me2, Ppp3ca, Tfap4, Urm1, Cox7c, Gm28047, Chst8, Dvl3, Iftap, Wscd2, Dnajc17, Rccd1, Hspa12a, Tnfrsf1b,
Cfh, Adm2, Rnf20, P2ry13, Renbp, Gpc2, Clk3, Arl14, Rabac1, Slco2b1, Wdr55, Abtb3, Ndufs3, Cnga3, Cep55, Nudt21, Myef2, Trpc6, Gm5447, Aida, Eml1, Arhgap6, Krt32, Noc2l, Ccna2,
Ccl25, Actn3, Pcid2, Tmem179, Zbtb18, Gtpbp1, Pdcd6, Ccdc171, Zbtb49, Cryl1, Plxna3, Slc45a1, Tnnt3, Cimap3, Rbm12b1, Angpt4, Zkscan14, Ctcf, Copb1, Fat1, Ankrd34a, Csdc2, Nrg1, Tcirg1, Sh3pxd2b,
Fbxl21, Mnmip1, Pigw, Maml2, Gse1, Otud5, Tead3, Slc2a10, H2ac8, Abcc9, Dpp3, Tob1, Ldlr, Iglj2, Plpp7, Zfp408, Akr1c13, Itgb2, Fem1c, Hexa, Tulp3, Tmem14c, Adnp2, Polg2, Tnrc6c,
Fancf, Dkkl1, Bckdhb, Eif5, Crat, As3mt, Tex21, Mid1ip1, Hyal2, Timm8a2, Eepd1, Ears2, Nfia, Sfn, Map7, Pex16, 8030474K03Rik, Ptpn9, Nlrp3, Col9a3, Cox16, Men1, Ift52, Klhl29, Hopx,
Zfp438, Srsf12, Hoxc5, Ruvbl1, Brix1, Naaa, Ccn4, Msantd1, Tmem178b, Trp53inp2, Bag2, Zfp354c, Tspo2, Adamtsl4, Smyd5, Prph, Slc25a27, Tprg1l, Gdpd1, Dnaaf5, Cacna2d3, R3hdm4, G0s2, Mars2, Zfp292,
Kif18b, Rpgrip1l, Marchf7, Phf11, Ddx41, C1ql2, Amotl1, Egflam, Trip11, Sys1, Gtsf1, Cast, Deptor, Parvg, P4htm, Hnf1a, Farp1, Naa40, Shq1, Mcoln1, Slc16a14, Wbp11, Elavl3, Klhdc7a, Khdrbs1,
Nisch, Gm28042, Radil, Sun2, Utp14a, Nelfcd, Ptpn20, Agmat, Fbxo10, Dcaf11, Rasd1, Ifitm5, 1810010H24Rik, Swi5, Atp6v0d2, Gm10775, Ctsb, Irs4, Snx21, Uba52, Eif2ak3, Cenatac, Acyp2, E2f8, Kcnj11,
Btg4, Rnf11, Isoc2a, Zbtb44, Mcu, Cdc50a, 1700102P08Rik, Ccdc83, Ccdc51, Klf5, Impa2, Wrap53, Rad50, Fxr1, Gm49342, Man1b1, Dazap2, Mettl22, Cystm1, Gpat3, Rictor, Pgc, Or5bw2, Rock2, Gsap,
Ephb6, Psapl1, Rhpn2, Urb2, Shmt1, Hat1, Kxd1, Nat8l, Pemt, Gpc1, Gabrd, Hivep1, Snx32, Rad51ap1, Fbxo27, Nuak1, Smim24, Adam2, Agxt, Gm10800, Tbca, Kifc5b, Disc1, D130052B06Rik, Mapkapk5,
Slc35f3, Fam13a, Cabin1, Ddx23, Prn, Dcaf6, Slc25a15, Fam219a, Kcnj16, Chmp1a, Ccdc6, Tor2a, Nup43, Wsb1, Spg21, Wdfy2, Tcea2, Dpp9, Flvcr1, Nsun4, Arhgef10, Lrrc32, Hlx, Cct6b, Pfkfb1,
Acod1, Prelid3a, Ppp3cc, Nphp3, Pop7, Sesn2, Ccl21a, Ccnk, Brca2, Adgra3, Trappc9, Ccdc66, Slc39a3, Clec4g, Zfhx2, Bub3, Vdac1, Sec24b, Prdm9, Insl6, Qtrt2, Scnm1, Pkn2, Poln, Lypd6b,
Rarb, Helz2, Foxo4, Vps35, Ubn2, Cd52, Lax1, Extl2, Sec11a, Apob, Spint1, Mrps27, Lars1, Zfp459, Dram2, Phf10, Pcdh18, Pcgf6, Gdi2, Atxn10, BC048562, Rhobtb1, Crhr1, Emilin3, Jph4,
Ptpra, Ddx19a, Mtres1, B4galt7, Nedd8, Naga, Zfp451, Slc25a13, Bod1l, Atxn7l2, Defb42, Ino80b, Enc1, Cyb5r4, H2ac22, Fstl3, Il11, Fam13b, Ranbp17, Myc, Wdr70, Itgb5, Pdcd10, Fam110a, Slc40a1,
Nt5c3, Xpa, Cd300ld3, Rtl8c, Hpse, Alcam, Boll, Slc25a39, Endou, Ncoa6, AA986860, Txndc9, BB019430, E2f2, Brk1, Noc3l, Stip1, Mmel1, Oasl2, Ppp2r3c, Kif23, Wdr11, Rhou, Ndor1, Larp4,
Cc2d1a, Siae, Ccr6, 4933430I17Rik, Megf11, Zscan12, Phykpl, Rffl, Tmem121, Zfp580, Plcg1, Gsn, Rbmx, Chmp5, Tuba4a, Fzr1, Atp6v0a2, Xkr4, Rnf150, Lgals9, Foxi2, Acy1, Tdp1, Cyp26a1, Usp39,
Cdc42ep5, Rasgrp1, Trabd2b, Ythdf1, Lpin1, Hhipl1, 1700069L16Rik, Fank1, Glra2, Maged2, Slc9a2, Fyb1, Ptcd3, D5Ertd579e, AK157302, Hsd17b8, Lin7b, Acat1, Tm9sf1, Spsb4, Ripply1, Hsph1, Topbp1, Fam234a, Themis2,
Dad1, Stxbp2, Mettl28, Pla2g4a, Stk25, Apcs, Gm11168, Fancd2os, Fxr2, Castor1, Slc41a2, Klhl42, Tnnt1, Fastk, Cytip, Adprhl1, Wfdc15a, Derpc, Nsun7, Cpsf3, B3gnt9, Fsip1, Abca2, Marchf3, Pnma1,
Alox15, Atxn7, Trim17, Enkur, Dmc1, Sftpc, Dtx3, Pxk, Fzd6, Ppp1r35, Zfp958, Ikzf5, Trim69, Fnbp1l, Cep76, Magi3, Sqor, Smn1, Dgke, Zfp51, Jazf1, Acap3, Arl4d, Gga3, Masp1,
Nrg4, Dctn4, Serpina3f, Cebpg, Slc25a45, Cdc25a, Smim13, Eif4g3, Zcchc13, Ferry3, Gipc1, Lrrc73, Hapln4, Ccdc40, Hectd1, Grk5, Stat5a, Nlk, Arg1, Zfp719, Il18r1, Arap3, Gabarapl2, Megf10, Vcl,
Oas1c, Nme8, Uqcc6, Fbxl17, Foxa2, Chfr, Vps13c, Tecr, Ntf3, Nmu, Crebrf, Inpp5j, Fez2, Dock1, Ube2v1, Rps29, Lsm12, Kcnh1, Cpd, Epha10, S1pr3, Pcx, Rcn2, Mxd4, Acot9,
Ryr2, Leng9, Rps20, Atf7ip2, Tor1aip2, Spint2, Pcf11, Mrpl16, Sdc1, Glg1, Katnb1, Bcan, Uap1, Pcyox1l, Prpf40a, Coasy, Rps24, Metap1, Nr2f6, Api5, Scml2, Flad1, Sla2, Dgka, Ctnnal1,
Nfrkb, P2rx1, Rnf2, Slc36a1, Adcy3, Cenpn, Pianp, Cbr1, Gabra1, Adam5, Nifk, Zfp248, Nsg2, Epc1, Dtx4, Rps17, Trim36, Ecm2, Sord, Rgs14, Mageb16, Slc12a8, Gnpat, Hmgcll1, Cpa1,
Neurl3, Dennd1b, Mblac2, Glrx3, Zscan2, Kcng2, Gm20695, Cgas, Snx10, Vipas39, Stmnd1, Sat2, Fam131b, Icam1, Cd101, Mmp12, Ocstamp, Mc4r, Kctd18, Ebf3, Mrps28, Igbp1, Dnajc19, Aimp1, Uchl3,
Saxo6, Mllt10, Adamtsl1, Fgd4, Rab31, Ttll7, Plekha5, Gzmk, Nlrc4, Wdr37, Vps36, Egfr, Med14, Entr1, Akap17b, Daxx, Chst12, Fam167a, Scp2, Cenpi, Srms, Ttll1, Snap23, Cttnbp2nl, Map3k21,
Cxcl12, Uggt2, Mvb12b, Abcg3, Drc5, Coq2, Ndufa7, Sgk1, Gprc5a, Snap91, Avp, Myh7b, Slc26a11, Hs3st3b1, Gm9821, Ano8, Cracr2b, Gstm1, Map4k5, Ly6d, Sanbr, Kctd9, Kiaa0100, Gnb3, Phf6,
Fbxo22, Rchy1, Eps15, Hspg2, Ttll12, Tsnax, Ctxnd1, Tbc1d5, Bcl7a, Ifi208, Ndfip2, Thsd1, Ppp3r2, Mical2, Yars2, Naxe, Lad1, Vars2, Ndfip1, Hyi, Isca2, Cfap53, Gtf2f1, Arhgap30, Prrx1,
Alppl2, Ccbe1, Gm10490, Rps6ka1, Casq2, Lhx9, Vps35l, Mrpl37, Trim8, Slc25a5, Gtf2h5, Hmgcl, Slco5a1, Cdkl5, Ppm1g, Oaz2, Hif1a, Cmtm2b, Nopchap1, Gulo, Aldoc, Hs2st1, Tinf2, Arcn1, Aifm2,
Lhcgr, Mpg, Cog4, Shroom1, Syce2, Ddr1, Rps3a1, Tpd52l1, Optn, Notum, Slc10a3, Sack1d, St3gal4, Pigg, Gm8113, Rph3a, Emc8, Mrtfb, Lrtm1, Smu1, Drc11, Gng8, Mrpl47, Cyb5b, Usp40,
Sumo2, Trmt6, Pola2, Cfap161, Lpl, Ndufb3, U2af2, Srd5a2, Zcchc8, Srsf4, Ttc16, Gm26566, Ptprg, Zfp518b, Riok3, Cped1, Neurog1, Creb3l1, Ryr1, Zfp952, Sos1, Wdr62, Ice1, Haghl, Cpa6,
Atad3a, Armcx6, Ptn, Npy1r, Esrp2, Stc1, Map3k10, Ap3s1, Zbtb17, Aplp2, Ankfy1, Kremen1, Tmem68, Snca, Nanp, Cep290, Morn2, Dpcd, Fkbp2, Pif1, Amt, Dpp4, Mak16, Klf16, Snrpb,
Gad2, Fuom, Nfib, Ctnna2, Zmym6, Gdpd5, Cert1, Bpifb5, Mospd2, Clstn3, Crtc1, Tpm1, Cstb, Igkv3-10, Lias, Slc5a4a, Traj46, Sae1, Sun1, Gamt, Zfp251, Zfp709, Cd276, Inpp4a, Vmn1r4
